Relations of Homo sapiens CENPB in curated interaction databases, through Pathway Commons

CENPB interacts with ABT1 (BioGRID) [PMID 33961781]; ADRB2 (IntAct/BioGRID) [PMID 28298427]; ANXA7 (IntAct/BioGRID) [PMID 21900206]; AP2B1 (IntAct) [PMID 35044719]; APP (BioGRID) [PMID 21832049]; ARRB2 (IntAct/BioGRID) [PMID 28514442]; ASF1A (IntAct/BioGRID) [PMID 26496610]; ASPM (IntAct/BioGRID) [PMID 26496610]; BRCA1 (BioGRID) [PMID 25184681]; BRD4 (BioGRID) [PMID 32416067]; BRPF3 (BioGRID) [PMID 31753913]; C3orf49 (BioGRID) [PMID 33961781]; CALCOCO2 (BioGRID) [PMID 33545068]; CBX1 (IntAct/BioGRID) [PMID 26496610]; CBX8 (IntAct/BioGRID) [PMID 26496610]; CCDC59 (IntAct/BioGRID) [PMID 28514442, 33961781]; CDC25B (IntAct/BioGRID) [PMID 26496610]; CDKN1A (IntAct/BioGRID) [PMID 21900206]; CENPA (BioGRID) [PMID 15009096, 16622419]; CENPW (BioGRID) [PMID 25775162]; CGAS (BioGRID) [PMID 30471916]; CSNK2B (IntAct/BioGRID) [PMID 21900206, 35271311]; CTCF (IntAct/BioGRID) [PMID 34591612]; CUL3 (BioGRID) [PMID 35563538]; DAXX (IntAct/BioGRID) [PMID 29273057, 36162510].
CENPB interacts with DCPS (BioGRID) [PMID 29478914]; DKK2 (BioGRID) [PMID 33961781]; EN1 (BioGRID) [PMID 33961781]; ETS1 (IntAct) [PMID 20195357]; FANCD2 (BioGRID) [PMID 31180492]; FBXO25 (BioGRID) [PMID 23940030]; FEZF1 (BioGRID) [PMID 33961781]; FOXF2 (BioGRID) [PMID 33961781]; FOXL1 (IntAct/BioGRID) [PMID 25609649]; FOXP3 (IntAct/BioGRID) [PMID 25609649]; G3BP1 (BioGRID) [PMID 26777405]; GADD45A (IntAct/BioGRID) [PMID 21900206]; GFI1B (IntAct/BioGRID/HPRD) [PMID 16713569]; GLI4 (BioGRID) [PMID 33961781]; GSK3B (IntAct/BioGRID) [PMID 21900206]; H1-6 (IntAct/BioGRID) [PMID 24981860]; H3C13 (BioGRID) [PMID 29104064]; H3C14 (BioGRID) [PMID 29104064]; H3C15 (BioGRID) [PMID 29104064]; HAND2 (BioGRID/HPRD) [PMID 11812799]; HPSE2 (BioGRID) [PMID 33961781]; IFI16 (BioGRID) [PMID 25693804]; KIF14 (BioGRID) [PMID 31586073]; KIF20A (IntAct/BioGRID) [PMID 26496610, 31586073]; KIF2C (IntAct/BioGRID) [PMID 26496610].
CENPB interacts with KNOP1 (IntAct/BioGRID) [PMID 28514442, 33961781]; LRRTM4 (BioGRID) [PMID 33961781]; MACROH2A1 (BioGRID) [PMID 28242625]; MAP10 (BioGRID) [PMID 33961781]; MOV10 (IntAct/BioGRID) [PMID 27173435]; MXD3 (IntAct/BioGRID) [PMID 28514442]; NAP1L2 (BioGRID) [PMID 33961781]; NDC80 (IntAct) [PMID 11266451]; NOG (BioGRID) [PMID 33961781]; NOP9 (IntAct/BioGRID) [PMID 26496610]; NR3C1 (IntAct/BioGRID) [PMID 20195357]; NR4A1 (IntAct) [PMID 20195357]; NUF2 (IntAct) [PMID 11266451]; OPTN (IntAct) [PMID 20195357]; PARP1 (BioGRID/HPRD) [PMID 12011073]; PARP2 (HPRD) [PMID 12217960]; PES1 (IntAct/BioGRID) [PMID 28514442, 33961781]; PHF8 (IntAct/BioGRID) [PMID 26496610]; PIN1 (IntAct/BioGRID) [PMID 21900206]; PIP5K1A (IntAct/BioGRID) [PMID 26186194, 28514442]; PIP5K1P1 (BioGRID) [PMID 33961781]; PLEKHA4 (BioGRID) [PMID 31091453]; PNMA8A (BioGRID) [PMID 33961781]; PNPLA7 (BioGRID) [PMID 33961781]; PYHIN1 (BioGRID) [PMID 28077445].
CENPB interacts with RIGI (BioGRID) [PMID 32513696]; RNF2 (BioGRID) [PMID 24457600]; RPL22 (BioGRID) [PMID 33961781]; RPS6KA6 (IntAct/BioGRID) [PMID 21900206]; SH2D3A (IntAct/BioGRID) [PMID 25814554]; SHFL (BioGRID) [PMID 33961781]; SLX4 (BioGRID) [PMID 37071664]; SMN1 (IntAct/BioGRID) [PMID 21900206]; SMN2 (IntAct/BioGRID) [PMID 21900206]; SP110 (BioGRID) [PMID 31753913]; SQSTM1 (BioGRID) [PMID 33545068, 34079125]; SULF2 (BioGRID) [PMID 33961781]; SYT2 (BioGRID) [PMID 33961781]; TAC1 (IntAct/BioGRID) [PMID 21900206]; TADA3 (BioGRID) [PMID 26429915]; TAF1D (IntAct/BioGRID) [PMID 19615732]; TCF7L2 (IntAct/BioGRID) [PMID 30833792]; TFPI2 (BioGRID) [PMID 33961781]; TK1 (IntAct/BioGRID) [PMID 21900206]; TRIM52 (BioGRID) [PMID 33961781]; TSPYL6 (IntAct/BioGRID) [PMID 28514442, 33961781]; YTHDC1 (BioGRID) [PMID 34048709]; ZBTB2 (BioGRID) [PMID 33301849]; ZBTB48 (IntAct/BioGRID) [PMID 28514442]; ZFAT (IntAct/BioGRID) [PMID 36162510].
CENPB interacts with ZKSCAN8 (BioGRID) [PMID 33961781]; ZNF169 (IntAct/BioGRID) [PMID 28514442, 33961781]; ZNF17 (BioGRID) [PMID 33961781]; ZNF214 (IntAct/BioGRID) [PMID 28514442, 33961781]; ZNF223 (IntAct/BioGRID) [PMID 28514442, 33961781]; ZNF263 (IntAct/BioGRID) [PMID 28514442, 33961781]; ZNF264 (IntAct/BioGRID) [PMID 28514442, 33961781]; ZNF311 (IntAct/BioGRID) [PMID 28514442, 33961781]; ZNF331 (IntAct/BioGRID) [PMID 28514442, 33961781]; ZNF354C (IntAct/BioGRID) [PMID 28514442, 33961781]; ZNF408 (IntAct/BioGRID) [PMID 28514442, 33961781]; ZNF416 (IntAct/BioGRID) [PMID 28514442]; ZNF418 (BioGRID) [PMID 33961781]; ZNF460 (BioGRID) [PMID 33961781]; ZNF514 (BioGRID) [PMID 33961781]; ZNF517 (IntAct/BioGRID) [PMID 28514442]; ZNF543 (BioGRID) [PMID 33961781]; ZNF544 (IntAct/BioGRID) [PMID 28514442, 33961781]; ZNF550 (IntAct/BioGRID) [PMID 28514442, 33961781]; ZNF574 (IntAct/BioGRID) [PMID 28514442]; ZNF669 (IntAct/BioGRID) [PMID 28514442, 33961781]; ZNF677 (BioGRID) [PMID 33961781]; ZNF687 (IntAct/BioGRID) [PMID 26496610]; ZNF707 (IntAct/BioGRID) [PMID 26186194, 28514442, 33961781]; ZNF816 (IntAct/BioGRID) [PMID 28514442, 33961781].
CENPB interacts with ZRANB1 (BioGRID) [PMID 35944360]; ZXDA (BioGRID) [PMID 35813202]; ZXDB (BioGRID) [PMID 33961781].
CENPB is in a complex with BMI1 (CORUM) [PMID 15009096]; CBX3 (CORUM) [PMID 15009096]; CBX8 (CORUM) [PMID 15009096]; CENPA (CORUM) [PMID 15009096, 27499292]; CENPC (CORUM) [PMID 15009096, 27499292]; CENPH (CORUM) [PMID 15009096, 27499292]; CENPI (CORUM) [PMID 15009096, 27499292]; CENPK (CORUM) [PMID 15009096]; CENPL (CORUM) [PMID 15009096, 27499292]; CENPM (CORUM) [PMID 15009096]; CENPN (CORUM) [PMID 27499292]; CENPO (CORUM) [PMID 15009096]; CENPT (CORUM) [PMID 27499292]; CENPU (CORUM) [PMID 15009096]; COBLL1 (CORUM) [PMID 15009096]; CUL4A (CORUM) [PMID 15009096]; DDB1 (CORUM) [PMID 15009096]; DHX38 (CORUM) [PMID 15009096]; FBL (CORUM) [PMID 15009096]; H2AC1 (CORUM) [PMID 27499292]; H2BC3 (CORUM) [PMID 27499292]; H4C1 (CORUM) [PMID 27499292]; H4C11 (CORUM) [PMID 27499292]; H4C12 (CORUM) [PMID 27499292]; H4C13 (CORUM) [PMID 27499292].
CENPB is in a complex with H4C14 (CORUM) [PMID 27499292]; H4C15 (CORUM) [PMID 27499292]; H4C16 (CORUM) [PMID 27499292]; H4C2 (CORUM) [PMID 27499292]; H4C3 (CORUM) [PMID 27499292]; H4C4 (CORUM) [PMID 27499292]; H4C5 (CORUM) [PMID 27499292]; H4C6 (CORUM) [PMID 27499292]; H4C8 (CORUM) [PMID 27499292]; H4C9 (CORUM) [PMID 27499292]; HJURP (CORUM) [PMID 27499292]; HSPA5 (CORUM) [PMID 15009096]; HSPA8 (CORUM) [PMID 15009096]; KIF23 (CORUM) [PMID 15009096]; NUP93 (CORUM) [PMID 15009096]; PLPPR3 (CORUM) [PMID 15009096]; RACGAP1 (CORUM) [PMID 15009096]; RING1 (CORUM) [PMID 15009096]; RNF2 (CORUM) [PMID 15009096]; RSF1 (CORUM) [PMID 15009096, 27499292]; SHCBP1 (CORUM) [PMID 15009096]; SMARCA5 (CORUM) [PMID 15009096]; SRRT (CORUM) [PMID 15009096]; SSRP1 (CORUM) [PMID 15009096, 27499292]; SUPT16H (CORUM) [PMID 15009096, 27499292].
CENPB is in a complex with VIRMA (CORUM) [PMID 15009096]; WDR11 (CORUM) [PMID 15009096]; WTAP (CORUM) [PMID 15009096]; ZC3H13 (CORUM) [PMID 15009096]; ZFP91 (CORUM) [PMID 15009096].